Gene list: gga1
Species: Homo sapiens
Database: Harmonizome dataset GeneRIF Biological Term Annotations
Description: golgi-associated, gamma adaptin ear containing, ARF binding protein 1. This gene encodes a member of the Golgi-localized, gamma adaptin ear-containing, ARF-binding (GGA) protein family. Members of this family are ubiquitous coat proteins that regulate the trafficking of proteins between the trans-Golgi network and the lysosome. These proteins share an amino-terminal VHS domain which mediates sorting of the mannose 6-phosphate receptors at the trans-Golgi network. They also contain a carboxy-terminal region with homology to the ear domain of gamma-adaptins. Multiple alternatively spliced transcript variants encoding different isoforms have been found for this gene. [provided by RefSeq, Jul 2008] (NCBI Entrez Gene Database, 26088)
Set type: biological term
Association: gene-biological term associations from literature-supported statements describing functions of genes
Measurement: association by literature curation

Genes (6):
APP, NPC1, GGA1, SORL1, BACE1, GGA2
